Organism: Xenopus laevis
Source: Gene Ontology annotations
Aspect: biological process
Evidence codes: ISS sequence or structural similarity

Genes annotated directly (1):
- tfap2b.L (transcription factor AP-2 beta L homeolog): acts upstream of or within, ISS

GO term: forelimb morphogenesis
The process in which the anatomical structures of the forelimb are generated and organized. The forelimbs are the front limbs of an animal, e.g. the arms of a human.
Identifier: GO:0035136
Parent terms: is a limb morphogenesis
